# interleukin-1 signaling pathway

Organism: Rattus norvegicus
Source: Rat Genome Database Pathway Ontology annotations
Evidence codes: IMP mutant phenotype; ISO sequence orthology

Interleukin-1 signaling, primarily via interleukin-1beta, plays important roles in innate and adaptive immune responses. Binding of the processed cytokine to its receptor allows for the recruitment of several accessory and adaptor proteins leading to the activation of NF-kappaB and MAPK signaling cascades. A natural receptor antagonist and a decoy receptor act as regulators of interleukin-1alpha and beta.

Genes annotated directly (27):
- Irak4 (interleukin-1 receptor-associated kinase 4): ISO from PID; ISO PMID:18535784; ISO PMID:20086235
- Ube2v1 (ubiquitin conjugating enzyme E2 V1): ISO from PID; ISO PMID:18535784; ISO PMID:20086235
- Il1r1 (interleukin 1 receptor type 1): IMP PMID:20967881; ISO from PID; ISO PMID:20081871
- Tab1 (TGF-beta activated kinase 1/MAP3K7 binding protein 1): ISO from PID; ISO PMID:18535784; ISO PMID:20086235
- Ube2n (ubiquitin-conjugating enzyme E2N): ISO from PID; ISO PMID:18535784; ISO PMID:20086235
- Map3k7 (mitogen activated protein kinase kinase kinase 7): ISO from PID; ISO PMID:18535784; ISO PMID:20086235
- Nlrp1a (NLR family, pyrin domain containing 1A): ISO PMID:20303873
- Il1rap (interleukin 1 receptor accessory protein): ISO PMID:20081871
- Il1rn (interleukin 1 receptor antagonist): ISO from PID; ISO PMID:20081871
- Sigirr (single Ig and TIR domain containing): ISO PMID:20081871
- Tab3 (TGF-beta activated kinase 1 (MAP3K7) binding protein 3): ISO PMID:18535784
- Irak2 (interleukin-1 receptor-associated kinase 2): ISO PMID:20086235
- Casp1 (caspase 1): ISO from PID; ISO PMID:19302047; ISO PMID:20303873
- Tab2 (TGF-beta activated kinase 1/MAP3K7 binding protein 2): ISO from PID; ISO PMID:18535784; ISO PMID:20086235
- Il1a (interleukin 1 alpha): ISO from PID; ISO PMID:20081871
- Peli2 (pellino E3 ubiquitin protein ligase family member 2): ISO PMID:20086235
- Nlrp3 (NLR family, pyrin domain containing 3): ISO PMID:19302047; ISO PMID:20303873
- Peli3 (pellino E3 ubiquitin protein ligase family member 3): ISO PMID:20086235
- Aim2 (absent in melanoma 2): ISO PMID:20303873
- Traf6 (TNF receptor associated factor 6): IMP PMID:20967881; ISO from PID; ISO PMID:18535784; 1 more
- Tollip (toll interacting protein): ISO from PID; ISO PMID:18535784
- Peli1 (pellino E3 ubiquitin protein ligase 1): ISO PMID:20086235
- Il1b (interleukin 1 beta): ISO from PID; ISO PMID:20081871
- Irak1 (interleukin-1 receptor-associated kinase 1): ISO from PID; ISO PMID:18535784; ISO PMID:20086235
- Myd88 (MYD88, innate immune signal transduction adaptor): ISO from PID; ISO PMID:18535784; ISO PMID:20086235
- Il1r2 (interleukin 1 receptor type 2): ISO from PID; ISO PMID:20081871
- Pycard (PYD and CARD domain containing): ISO PMID:19302047; ISO PMID:20303873

Genes annotated directly: ISO from PID (17):
- Rela (RELA proto-oncogene, NF-kB subunit)
- Erc1 (ELKS/RAB6-interacting/CAST family member 1)
- Pik3ca (phosphatidylinositol-4,5-bisphosphate 3-kinase, catalytic subunit alpha)
- Pik3r1 (phosphoinositide-3-kinase regulatory subunit 1)
- Map3k3 (mitogen activated protein kinase kinase kinase 3)
- Ikbkg (inhibitor of nuclear factor kappa B kinase regulatory subunit gamma)
- Ikbkb (inhibitor of nuclear factor kappa B kinase subunit beta)
- Ticam2 (TIR domain containing adaptor molecule 2)
- Prkci (protein kinase C, iota)
- Prkcz (protein kinase C, zeta)
- Nfkb1 (nuclear factor kappa B subunit 1)
- Jun (Jun proto-oncogene, AP-1 transcription factor subunit)
- Sqstm1 (sequestosome 1)
- Map2k6 (mitogen-activated protein kinase kinase 6)
- Mapk8 (mitogen-activated protein kinase 8)
- Irak3 (interleukin-1 receptor-associated kinase 3)
- Chuk (component of inhibitor of nuclear factor kappa B kinase complex)

Identifier: PW:0000883
Parent terms: is a interleukin-1 family mediated signaling pathway; is a pro-inflammatory cytokine mediated pathway
